optic tract
Mus musculus, Alliance of Genome Resources curated wild-type expression

Identifier: EMAPA:35617
Parent terms: part of diencephalon; part of optic nerve
Aspect: anatomical structure

Genes expressed here (23):
- Mbp (myelin basic protein): (TS28, immunohistochemistry) PMID:18490449
- Ephb2 (Eph receptor B2): (TS24, immunohistochemistry) PMID:15240555
- Fgfr1 (fibroblast growth factor receptor 1): (TS22, immunohistochemistry) PMID:12209838; (TS24, immunohistochemistry) PMID:12209838; 1 more
- Ptprz1 (protein tyrosine phosphatase receptor type Z, polypeptide 1): (TS27, immunohistochemistry) PMID:17722031; (TS22, immunohistochemistry) PMID:15283989; 1 more
- Opalin (oligodendrocytic myelin paranodal and inner loop protein): (TS28, immunohistochemistry) PMID:18490449
- Nrcam (neuronal cell adhesion molecule): (TS22, immunohistochemistry) PMID:11329126; (TS24, immunohistochemistry) PMID:11329126
- Ncan (neurocan): (TS23, immunohistochemistry) PMID:15283989
- Otp (orthopedia homeobox): (TS25, RNA in situ) PMID:7913821
- Prkacb (protein kinase, cAMP dependent, catalytic, beta): (TS28, RNA in situ) PMID:2619996
- Prkar2b (protein kinase, cAMP dependent regulatory, type II beta): (TS28, RNA in situ) PMID:2619996
- L1cam (L1 cell adhesion molecule): (TS24, immunohistochemistry) PMID:11329126; (TS22, immunohistochemistry) PMID:11329126
- Prkar1b (protein kinase, cAMP dependent regulatory, type I beta): (TS28, RNA in situ) PMID:2619996
- Prkaca (protein kinase, cAMP dependent, catalytic, alpha): (TS28, RNA in situ) PMID:2619996
- Ngfr (nerve growth factor receptor (TNFR superfamily, member 16)): (TS22, immunohistochemistry) PMID:30201307; (TS23, immunohistochemistry) PMID:30201307
- Prkar2a (protein kinase, cAMP dependent regulatory, type II alpha): (TS28, RNA in situ) PMID:2619996
- Prkar1a (protein kinase, cAMP dependent regulatory, type I, alpha): (TS28, RNA in situ) PMID:2619996
- Fat3 (FAT atypical cadherin 3): (TS27, immunohistochemistry) PMID:17131403
- Trf (transferrin): (TS28, RNA in situ) PMID:2619996
- Pou4f2 (POU domain, class 4, transcription factor 2): (TS27, knock-in reporter) PMID:31197108
- Mir325 (microRNA 325): (TS26, knock-in reporter) PMID:22570807
- Cntn2 (contactin 2): (TS28, immunohistochemistry) PMID:8089271; (TS24, immunohistochemistry) PMID:11329126; 1 more
- Lingo1 (leucine rich repeat and Ig domain containing 1): (TS23, immunohistochemistry) PMID:30201307; (TS22, immunohistochemistry) PMID:30201307
- Mmp9 (matrix metallopeptidase 9): (TS23, RNA in situ) PMID:7493406
